Alsahan-Harris syndrome
Xenopus tropicalis, Alliance of Genome Resources disease annotations

A ciliopathy characterized by severe brain defects, including holoprosencephaly and anencephaly, ocular defects including microphthalmia/anophthalmia and cyclopia that has material basis in homozygous or compound heterozygous mutation in the TBC1D32 gene on chromosome 6q22.

Identifier: DOID:0070787
Synonyms: ALHAS
Parent terms: is a autosomal recessive disease; is a ciliopathy
Evidence codes: IEA electronic annotation

Associated genes (1):
- tbc1d32 (TBC1 domain family member 32): implicated via orthology, IEA based on TBC1D32 (Hsa)
